2-Methylacetoacetyl-CoA
Homo sapiens, Harmonizome dataset HMDB Metabolites of Enzymes

A 3-oxoacyl-CoA that results from the formal condensation of the thiol group of coenzyme A with the carboxy group of 2-methylacetoacetic acid. (Chemical Entities of Biological Interest Ontology, CHEBI_15476)

Link: http://www.hmdb.ca/metabolites/HMDB01157
Set type: metabolite
Association: protein-metabolite associations by manual literature curation
Measurement: association by literature curation

Genes (8):
- ACAA1 (acetyl-CoA acyltransferase 1)
- HSD17B10 (hydroxysteroid 17-beta dehydrogenase 10)
- HADHB (hydroxyacyl-CoA dehydrogenase trifunctional multienzyme complex subunit beta)
- ACAA2 (acetyl-CoA acyltransferase 2)
- HSD17B4 (hydroxysteroid 17-beta dehydrogenase 4)
- EHHADH (enoyl-CoA hydratase and 3-hydroxyacyl CoA dehydrogenase)
- HADH (hydroxyacyl-CoA dehydrogenase)
- ECHS1 (enoyl-CoA hydratase, short chain 1)
